Organism: Sus scrofa
Source: Gene Ontology annotations
Aspect: biological process
Evidence codes: IBA biological aspect of ancestor; IEA electronic annotation

Genes annotated directly (2):
- RACK1 (receptor for activated C kinase 1): involved in, IBA
- SHFL (shiftless antiviral inhibitor of ribosomal frameshifting): involved in, IEA

GO term: negative regulation of translational frameshifting
Any process that stops, prevents or reduces the frequency, rate or extent of translational frameshifting.
Identifier: GO:2001125
Parent terms: is a negative regulation of translational elongation; is a regulation of translational frameshifting
Regulates: negatively regulates translational frameshifting
